Cellulitis
Homo sapiens, Harmonizome dataset DISEASES Text-mining Gene-Disease Association Evidence Scores 2025

Set type: disease
Association: gene-disease associations from automated text-mining of biomedical literature
Measurement: association by text-mining

Genes (374):
CRP, ALB, TNF, CD4, GPT, IL6, MYOM2, F2, INS, IL1B, CSF3, CKM, CKMT2, CKMT1B, IFNG, CKB, CD8A, F3, IL17A, CSF2, IL1A, PIK3C2A, GPT2, CXCL8, IL10,
IL5, IL2, PRTN3, CD19, IL4, TNFSF11, ATP12A, ATP4A, NCAM1, BTK, ACE, JAK3, IFNA1, CD34, JAK1, IL22, MPO, ELANE, PTH, TNFRSF8, CYP3A4, CAMP, TYK2, TLR2, IL13,
TGFB1, IRAK4, CD5, PLG, IFNB1, CD7, FN1, JAK2, FLT4, IFNA2, ERV3-1, MYD88, PTPRC, ERVFRD-1, VEGFC, SETBP1, C3, RNASE3, TLR4, IFNA4, LTF, PECAM1, EPO, SPEG, CD2,
DSG1, ERVW-1, IFNA7, IL31, IFNA6, IFNA5, IFNA16, IFNA14, IFNA21, IFNA10, IFNA8, IFNA13, ELN, IFNA17, FCGR3A, IL18, STAT3, ERBB2, IL17F, FCGR3B, IL12RB1, STAT1, TIA1, CTLA4, TNFRSF11B,
PSTPIP1, CCL2, HAX1, KNG1, ASPG, GZMB, HSPD1, IL1R1, PLCG2, CD38, MVK, FLG, CD68, IL1RN, MME, CXCL10, DOCK8, FGF7, FLG2, NFKB1, CD274, MB, POMC, NLRP3, TNFSF13B,
FOXC2, IREB2, CD27, DEFB4A, IL17RA, FIP1L1, SERPINC1, EGF, CCBE1, HP, NR4A1, SUCLG2, EDNRB, NPPB, ACE2, MEFV, IL7, PIK3CA, LYVE1, GUK1, ICAM1, VWF, SERPING1, TLR9, KIT,
PDPN, IL36RN, PPP3CA, CD79A, GATA2, CFP, NOD2, PRF1, SOX18, FGF2, TNFRSF1A, CASP1, AKT1, FOXP3, CD40LG, CD1E, REN, POU3F1, DEFB103A, PRG2, MTOR, FLT3, EGFR, KRT20, CD1A,
CD1C, FGF16, COL17A1, SPN, DPP4, CD1B, IL15, PPIG, TP53, CD248, KRT7, SLC5A2, STX1A, LYG2, CD163, STX2, DHFR2, IL9, PIK3CD, FGF22, FCGR1A, FGF10, FGF6, FGF20, ESR1,
PLAT, FGF17, TXNDC12, CD1D, FGF18, TLR3, FGF5, SBDS, TSLP, FGF3, CD86, CD80, FGF4, JAGN1, FGF9, BRAF, CCL20, ITGAM, FGF8, IL3, IGF1, BCL2, STAT5B, DSG3, SERPINA1,
ZNF341, CD52, IL3RA, AZU1, TTR, IL33, DHFR, FUT4, CYP2D6, DEFB4B, C4A, NR3C2, CD40, RNASE2, CXCR4, ST8SIA2, PXDN, CD28, IL6R, LOC102723407, PXDNL, SDC1, CCL4, CCL3, PROX1,
DCD, NUCB1, DST, TAC1, SOST, PIK3CB, PIK3CG, GCG, ALK, UNC93B1, JUN, SERPINH1, GCAT, CCL5, STAT5A, PDGFRA, IL5RA, PGR, CYBB, B3GAT1, VIM, IKBKG, ABL1, LCN2, CCR7,
CD33, VCAM1, ASXL1, TLR7, CEACAM5, CD22, FUT2, CCL17, PCDH8, IFIH1, PIP, BCL6, LBP, G6PC3, GJC2, IFNAR1, BCR, F7, PDE4A, MAOB, MPEG1, MMP9, THBD, EDNRA, B2M,
F9, CD55, GFI1, LYST, CSF3R, CCL11, IL23A, MGP, PLK4, IRAK1, C4B, LEP, EPHX2, IL36R, HAMP, CXCL1, SELE, ADA, CCR5, PDCD1, ITK, STAT2, IL2RA, MAOA, PTGS2,
CYBC1, NCF1, OSM, MBL2, CYP2C9, SELL, GATA3, AGT, AAK1, LY96, FGF23, C1S, AADACL3, CD207, MMP1, SRC, UBA1, ITGB2, CXCL12, ACR, KRT16, SELP, ADM5, WAS, ADAMTS13,
IFNGR1, CCR4, KLK3, NGF, CXCL9, PAX5, IRF3, PI3, CYP2C19, TLR5, ANPEP, TPO, THPO, ENG, SYK, SIGLEC8, PHEX, SST, MSRA, IL17C, NCF4, MAPK8IP1, HLA-B, TG
